inositol monophosphate phosphatase activity
Xenopus tropicalis, Gene Ontology annotations

Catalysis of the reaction: myo-inositol phosphate + H2O = myo-inositol + phosphate.

Identifier: GO:0052834
Parent terms: is a inositol phosphate phosphatase activity
Child terms with annotated genes: inositol monophosphate 1-phosphatase activity (1)
Aspect: molecular function
Evidence codes: IEA electronic annotation

Genes annotated directly (3):
- bpnt2 (3'(2'), 5'-bisphosphate nucleotidase 2): enables, IEA
- impa1 (inositol(myo)-1(or 4)-monophosphatase 1): enables, IEA
- impa2 (inositol(myo)-1(or 4)-monophosphatase 2): enables, IEA
